meiotic cytokinesis
Drosophila melanogaster, Gene Ontology annotations

A cell cycle process that results in the division of the cytoplasm of a cell after meiosis, resulting in the separation of the original cell into two daughter cells.

Identifier: GO:0033206
Synonyms: cytokinesis after meiosis
Parent terms: is a cytoskeleton-dependent cytokinesis; is a meiotic cell cycle process
Child terms with annotated genes: meiosis I cytokinesis (14); meiosis II cytokinesis (12); male meiosis cytokinesis (29); polar body extrusion after meiotic divisions (1)
Aspect: biological process
Evidence codes: IMP mutant phenotype; NAS non-traceable author statement

Genes annotated directly (6):
- aurB (aurora B): involved in, NAS PMID:18268101
- aust (australin): involved in, NAS PMID:18268101
- Det (Deterin): involved in, NAS PMID:18268101; IMP PMID:21865602
- Incenp (Inner centromere protein): involved in, NAS PMID:18268101
- tsr (twinstar): involved in, IMP PMID:8522587
- vib (vibrator): involved in, IMP PMID:16431372; IMP PMID:16684816

Complexes and other annotated entities (1):
- Chromosomal passenger complex, meiotic variant: involved in, NAS PMID:18268101

Further genes annotated to more specific terms (35):
- alphaCOP (Coat Protein (coatomer) alpha)
- Arf1 (ADP ribosylation factor 1)
- Arf6 (ADP ribosylation factor 6)
- bond (james bond)
- brun (brunelleschi)
- Cog3 (Component of oligomeric golgi complex 3)
- Cog7 (Component of oligomeric golgi complex 7)
- dia (diaphanous)
- Exo84 (Exocyst 84)
- fwd (four wheel drive)
- fws (four way stop)
- gammaCOP (Coat Protein (coatomer) gamma)
- ghi (ghiberti)
- Grip128 (Grip128)
- Grip75 (Grip75)
- hyd (hyperplastic discs)
- Klp3A (Kinesin-like protein at 3A)
- Klp67A (Kinesin-like protein at 67A)
- KrT95D (Krueppel target at 95D)
- Mer (Merlin)
- nesd (nessun dorma)
- pAbp (poly(A) binding protein)
- pbl (pebble)
- polo (polo)
- Rab1 (Rab1)
- Rab11 (Rab11)
- Rint1 (RAD50 interactor 1)
- sau (sauron)
- scra (scraps)
- Sec8 (Secretory 8)
- spir (spire)
- sti (sticky)
- Synd (Syndapin)
- Syx5 (Syntaxin 5)
- Zw10 (Zeste-white 10)
